# post-translational protein targeting to membrane, translocation

Organism: Danio rerio
Source: Gene Ontology annotations
Aspect: biological process
Evidence codes: IBA biological aspect of ancestor

The process in which a protein translocates through the ER membrane posttranslationally.

Genes annotated directly (2):
- sec61a1b (SEC61 translocon subunit alpha 1b): involved in, IBA
- sec61g (SEC61 translocon subunit gamma): involved in, IBA

Identifier: GO:0031204
Synonyms: posttranslational protein membrane targeting, translocation; posttranslational protein targeting to membrane, translocation; protein translocation during posttranslational protein targeting to membrane
Parent terms: is a intracellular protein transmembrane transport; part of post-translational protein targeting to endoplasmic reticulum membrane
